Set: cellular response to carbon dioxide (GO:0071244)
Species: Caenorhabditis elegans
Database: WormEnrichr library Coexpression Predicted GO Biological Process 2018
Set type: genes predicted for the term from their co-expression with genes already linked to it

Genes (200):
aat-5, abts-3, acr-19, acy-2, aex-3, aex-6, amt-3, avr-14, bug-1, cab-1, cal-2, cal-4, camt-1, cat-1, ccb-1, cdka-1, ceh-18, ceh-24, cha-1, cho-1, ckk-1, ckr-2, clip-1, cmk-1, cpna-4,
cpna-5, cwp-5, daf-37, daf-38, daf-5, dgk-1, dlk-1, dop-1, dop-2, dop-3, dop-5, dop-6, dyn-1, eat-4, egl-10, egl-2, egl-21, egl-23, egl-3, egl-36, egl-47, egl-8, F10E7.9, F21D12.3, F54C9.7,
flp-1, flp-11, flp-12, flp-13, flp-17, flp-18, flp-20, flp-21, flp-22, flp-3, flp-7, flp-8, flp-9, gar-1, gar-2, gar-3, gbb-1, gbb-2, gcy-15, glc-3, glr-3, glr-5, gnrr-4, gpa-14, gpa-2,
gpa-3, gpa-7, gpcp-1, grk-2, hif-1, ida-1, jnk-1, K09E9.4, K11H12.9, kcc-2, kcnl-2, kin-1, kin-2, klu-1, klu-2, kvs-1, lgc-30, lgc-35, lgc-37, lgc-38, lgc-39, lgc-41, lgc-46, lgc-50, lgc-56,
lgc-57, lgc-58, lin-14, lite-1, lron-14, M03C11.1, madd-4, marc-5, mec-1, mec-18, mec-4, mec-9, mgl-2, mgl-3, mod-1, nac-3, nca-2, ncx-4, nhr-6, nlp-1, nlp-14, nlp-7, npr-1, npr-16, npr-18,
npr-27, npr-28, npr-3, odr-10, odr-3, olrn-1, pde-1, pde-3, pde-4, pdfr-1, plc-1, ptl-1, qui-1, rab-3, rab-37, rbf-1, rga-6, rimb-1, sad-1, saeg-1, sbt-1, scd-2, ser-2, ser-4, slo-2,
snet-1, sng-1, snn-1, snt-1, snt-3, snt-4, snt-7, sol-1, sta-1, sulp-1, syd-1, tag-180, tax-6, tbc-16, tbc-8, tmc-1, tom-1, tpa-1, trk-1, trp-1, trp-2, twk-17, twk-29, twk-43, twk-7,
twnk-1, tyra-2, tyra-3, ubc-17, ubc-21, unc-10, unc-103, unc-104, unc-13, unc-14, unc-17, unc-18, unc-2, unc-25, unc-36, unc-41, unc-43, unc-47, unc-58, unc-64, unc-7, unc-77, unc-79, unc-80, unc-9
